Cell type: CD8+ T single positive thymocyte, thymus
Species: Homo sapiens
Database: Human Reference Atlas ASCT+B tables
Located in: corticomedullary boundary of thymus; medulla of thymus
Organ: thymus
References: https://doi.org/10.1172/JCI7558.; https://doi.org/10.1126/science.aay3224; https://doi.org/10.3389/fimmu.2019.00447; https://doi.org/10.1038/s41467-021-21346-6

Gene markers (9):
- CD8B (CD8 subunit beta)
- LRRN3 (leucine rich repeat neuronal 3)
- ACTN1 (actinin alpha 1)
- STK17A (serine/threonine kinase 17a)
- GZMM (granzyme M)
- CHI3L2 (chitinase 3 like 2)
- CD8A (CD8 subunit alpha)
- CD7 (CD7 molecule)
- IL7R (interleukin 7 receptor)

Protein markers (9):
- CD1a-
- CD27+
- CD3+
- CD38-
- CD4-
- CD45RA+/-
- CD45RO+
- CD69+
- CD8+
